Cholic acid
Homo sapiens, Harmonizome dataset HMDB Metabolites of Enzymes

A bile acid that is 5beta-cholan-24-oic acid bearing three alpha-hydroxy substituents at position 3, 7 and 12. (Chemical Entities of Biological Interest Ontology, CHEBI_16359)

Link: http://www.hmdb.ca/metabolites/HMDB00619
Set type: metabolite
Association: protein-metabolite associations by manual literature curation
Measurement: association by literature curation

Genes (30):
ABCB1, ABCB11, ABCC1, ABCC2, ABCC3, ABCC4, ACOT8, ADH1C, CES1, COX4I1, COX5A, COX5B, COX6A2, COX6B1, COX6C, COX7A1, COX7B, COX7C, COX8A, FABP6, FECH, PLA2G1B, SLC10A1, SLC10A2, SLC22A7,
SLC27A5, SLCO1A2, SLCO1B1, SLCO1B3, SLCO4A1
